Set: X-linked severe congenital neutropenia ORPHA:86788
Species: Homo sapiens
Database: Enrichr library Orphanet Augmented 2021
Set type: genes associated with a disease
Resource: http://www.orphadata.org/

Genes (101):
- AKNA (AT-hook transcription factor)
- PIK3CG (phosphatidylinositol-4,5-bisphosphate 3-kinase catalytic subunit gamma)
- CD53 (CD53 molecule)
- BTK (Bruton tyrosine kinase)
- DOCK8 (dedicator of cytokinesis 8)
- NKG7 (natural killer cell granule protein 7)
- NCF1C (neutrophil cytosolic factor 1C (pseudogene))
- TASL (TLR adaptor interacting with endolysosomal SLC15A4)
- SMAP2 (small ArfGAP2)
- SELPLG (selectin P ligand)
- ACAP1 (ArfGAP with coiled-coil, ankyrin repeat and PH domains 1)
- LILRB2 (leukocyte immunoglobulin like receptor B2)
- WAS (WASP actin nucleation promoting factor)
- LCP2 (lymphocyte cytosolic protein 2)
- CYTIP (cytohesin 1 interacting protein)
- CD52 (CD52 molecule)
- SPI1 (Spi-1 proto-oncogene)
- TAGAP (T cell activation RhoGTPase activating protein)
- ARHGAP9 (Rho GTPase activating protein 9)
- GMFG (glia maturation factor gamma)
- CD48 (CD48 molecule)
- ARHGAP45 (Rho GTPase activating protein 45)
- LSP1 (lymphocyte specific protein 1)
- TIPE2 (TNF alpha induced protein 8 like 2)
- APOBR (apolipoprotein B receptor)
- SPN (sialophorin)
- IL16 (interleukin 16)
- SNX20 (sorting nexin 20)
- LY86 (lymphocyte antigen 86)
- MYO1G (myosin IG)
- MAP4K1 (mitogen-activated protein kinase kinase kinase kinase 1)
- FGR (FGR proto-oncogene, Src family tyrosine kinase)
- SLAMF1 (signaling lymphocytic activation molecule family member 1)
- S1PR4 (sphingosine-1-phosphate receptor 4)
- NCF4 (neutrophil cytosolic factor 4)
- IRAG2 (inositol 1,4,5-triphosphate receptor associated 2)
- VAV1 (vav guanine nucleotide exchange factor 1)
- RCSD1 (RCSD domain containing 1)
- TMC8 (transmembrane channel like 8)
- RASAL3 (RAS protein activator like 3)
- PARVG (parvin gamma)
- ITGB2 (integrin subunit beta 2)
- PTPRCAP (protein tyrosine phosphatase receptor type C associated protein)
- PLEK (pleckstrin)
- HCST (hematopoietic cell signal transducer)
- NCKAP1L (NCK associated protein 1 like)
- LCP1 (lymphocyte cytosolic protein 1)
- CD244 (CD244 molecule)
- FGD3 (FYVE, RhoGEF and PH domain containing 3)
- BIN2 (bridging integrator 2)
- CD37 (CD37 molecule)
- PSTPIP1 (proline-serine-threonine phosphatase interacting protein 1)
- SAMSN1 (SAM domain, SH3 domain and nuclear localization signals 1)
- ARHGAP30 (Rho GTPase activating protein 30)
- TBC1D10C (TBC1 domain family member 10C)
- CEACAM21 (CEA cell adhesion molecule 21)
- TRAF3IP3 (TRAF3 interacting protein 3)
- IL2RG (interleukin 2 receptor subunit gamma)
- ITGAM (integrin subunit alpha M)
- FMNL1 (formin like 1)
- FERMT3 (FERM domain containing kindlin 3)
- LAIR1 (leukocyte associated immunoglobulin like receptor 1)
- C11orf21 (chromosome 11 open reading frame 21)
- NCF1 (neutrophil cytosolic factor 1)
- LAPTM5 (lysosomal protein transmembrane 5)
- DOK2 (docking protein 2)
- MYO1F (myosin IF)
- HCLS1 (hematopoietic cell-specific Lyn substrate 1)
- NCF1B (neutrophil cytosolic factor 1B (pseudogene))
- SASH3 (SAM and SH3 domain containing 3)
- JAML (junction adhesion molecule like)
- GPR65 (G protein-coupled receptor 65)
- AIF1 (allograft inflammatory factor 1)
- CD300A (CD300a molecule)
- PTPRC (protein tyrosine phosphatase receptor type C)
- GPSM3 (G protein signaling modulator 3)
- ITGB7 (integrin subunit beta 7)
- DPEP2 (dipeptidase 2)
- GPR132 (G protein-coupled receptor 132)
- CXorf65 (chromosome X open reading frame 65)
- LTB (lymphotoxin beta)
- IL10RA (interleukin 10 receptor subunit alpha)
- CYTH4 (cytohesin 4)
- ALOX5AP (arachidonate 5-lipoxygenase activating protein)
- CORO1A (coronin 1A)
- CCDC88B (coiled-coil and HOOK domain protein 88B)
- PTPN7 (protein tyrosine phosphatase non-receptor type 7)
- FUT7 (fucosyltransferase 7)
- C1orf162 (chromosome 1 open reading frame 162)
- PTPN6 (protein tyrosine phosphatase non-receptor type 6)
- IKZF1 (IKAROS family zinc finger 1)
- ARHGAP4 (Rho GTPase activating protein 4)
- PIK3R5 (phosphoinositide-3-kinase regulatory subunit 5)
- SELL (selectin L)
- ITGAL (integrin subunit alpha L)
- EVI2B (ecotropic viral integration site 2B)
- ARHGAP25 (Rho GTPase activating protein 25)
- RASSF5 (Ras association domain family member 5)
- PLCB2 (phospholipase C beta 2)
- P2RY8 (P2Y receptor family member 8)
- PIK3R6 (phosphoinositide-3-kinase regulatory subunit 6)
